Organism: Caenorhabditis elegans
Source: Gene Ontology annotations
Aspect: biological process
Evidence codes: IBA biological aspect of ancestor

Genes annotated directly (1):
- B0395.3 (Choline/carnitine acyltransferase domain-containing protein): involved in, IBA

GO term: carnitine metabolic process, CoA-linked
The chemical reactions and pathways involving carnitine, where metabolism is linked to CoA.
Identifier: GO:0019254
Synonyms: carnitine metabolism, CoA-linked
Parent terms: is a carnitine metabolic process
